Gene list: positive regulation of lipid localization (GO:1905954)
Species: Drosophila melanogaster
Database: FlyEnrichr library GO Biological Process 2018
Set type: genes annotated to a Gene Ontology biological process

Genes (10):
- Akt (Akt kinase)
- Apoltp (Apolipoprotein lipid transfer particle)
- bmm (brummer)
- FarO (Fatty acyl-CoA reductase in oenocytes)
- InR (Insulin-like receptor)
- LpR2 (Lipophorin receptor 2)
- Pi3K92E (Phosphatidylinositol 3-kinase 92E)
- Seipin (seipin)
- SERCA (Sarco/endoplasmic reticulum Ca(2+)-ATPase)
- spidey (spidey)
